Cell type: M2c macrophage, Blood
Species: Homo sapiens
Database: CellMarker 2.0
Papers: Lipidome profiling with Raman microspectroscopy identifies macrophage response to surface topographies of implant materials. Proceedings of the National Academy of Sciences of the United States of America 2021 (PMID 34934001)
Tissue: Blood
Condition: normal

Marker genes (1):
- CD163 (CD163 molecule): experiment (PMID 34934001)
